Dentritic cells, Skin
Homo sapiens, singleCellBase

Subtypes: Inflammatory dentritic cells
Papers: Single-cell transcriptome analysis of human skin identifies novel fibroblast subpopulation and enrichment of immune subsets in atopic dermatitis
Tissue: Skin

Markers, PMID 32035984 (1):
MRC1
